Intrauterine infections
Homo sapiens, Enrichr library Rare Diseases GeneRIF ARCHS4 Predictions

Set type: genes associated with a disease
Resource: https://www.ncbi.nlm.nih.gov/gene/about-generif

Genes (200):
TYMP PILRA CD274 PLEKHO1 MMP19 NINJ1 CD53 PLAUR TAP1 HCLS1 LCP1 BACH1 IL6R EPSTI1 FPR2 TNFRSF1B CTSH NAMPT N4BP1 LRRC25 DTX3L VAV1 MGAT1 LILRB3 EMILIN2
FCGR2C HLA-A FMNL1 ELF4 LCP2 TCIRG1 ELL STAT6 CXCL3 NADK BCL3 RNF149 CTSZ THEMIS2 SRC CYBB CCR5 CCR1 ARHGAP30 ACSL1 HK3 NOD2 LACTB PFKFB3 EFHD2
ZNFX1 EHD1 CASP5 LITAF CD4 EHBP1L1 SLC11A1 GPR84 ARAP1 SQOR CSF1R PIK3AP1 LILRB2 CMPK2 LYN TNFRSF14 OGFRL1 NCF1C ZC3H12A SIGLEC9 TBXAS1 TICAM1 NFKB2 NCF2 FCGR2B
NFKBIE LAPTM5 SIGLEC1 TLR2 MS4A7 ADAM8 HCAR2 CD163 C3AR1 SOCS3 NLRC4 IRF1 NPL RNF19B AQP9 HLA-E LILRB4 LGALS9 CLEC7A STX11 SPI1 TLR4 OSCAR TOM1 PARP14
PTGS2 NFKB1 IL17RA TRIM25 GBP2 IFI30 APOBR TREM1 APOL6 CD68 ADGRE2 TNFAIP2 FCGRT PRKCD TLR1 ADA2 PARP12 DRAM1 ADORA2A DDX60L SLC2A6 SOD2 RHOG IGSF6 SMAP2
PIK3R5 HELZ2 C5AR1 MSC CLEC4E OAS2 AOAH NCF1B TYROBP TRAF1 DHX58 STK40 OASL IFIT3 IFIH1 MVP GRN HCK SLC43A2 LILRB1 ICAM1 OGFR MX2 OAS1 CD86
ALOX5 CSF2RB UNC93B1 LY96 IL10RA SLC15A3 AP5B1 PLEKHO2 FCER1G PTAFR CD40 RELB MAN2B1 LAP3 AMPD3 CHST15 IFNGR2 MOB3C FGR SBNO2 IRF7 CASP4 HLA-B MPEG1 SECTM1
CCRL2 PPP1R18 TMEM127 TLR8 MYO9B ARRB2 CD14 IRF5 NCF1 IL1RN SIRPA WIPF1 VASP GNAI2 CEBPB GMIP ITGAX TNIP1 PSAP CYTH4 TRIM22 CTSS LILRA6 IRAK2 SLAMF7
